mitotic cytokinesis, division site positioning
Nakaseomyces glabratus CBS 138, Gene Ontology annotations

The process in which a contractile ring is positioned in a specific location during the mitotic cell cycle. This process is critical for both for both symmetric and asymmetric cell divisions.

Identifier: GO:1902408
Synonyms: mitotic cytokinesis, site selection
Parent terms: is a cytokinesis, division site positioning; is a mitotic cytokinetic process
Aspect: biological process
Evidence codes: IEA electronic annotation

Genes annotated directly (2):
- CAGL0J08888g: acts upstream of or within, IEA
- CAGL0M11396g: acts upstream of or within, IEA
